Compounds and their targets, DGIdb
Organism: Homo sapiens

SETMELANOTIDE ACETATE: MC4R (agonist; ChEMBL)
PF-00446687: MC4R (agonist; ChEMBL)
THIQ: MC4R (agonist; GuideToPharmacology)
RY764: MC4R (agonist; GuideToPharmacology)
MBP10: MC4R (inhibitor; GuideToPharmacology)
MCL0129: MC4R (inhibitor; GuideToPharmacology)
[125I]SHU9119: MC4R (inhibitor; GuideToPharmacology); MC3R (inhibitor; GuideToPharmacology)
PG-901: MC4R (inhibitor; GuideToPharmacology); MC5R (agonist; GuideToPharmacology); MC3R (inhibitor; GuideToPharmacology)
MTC-896: MC5R (TTD)
JNJ-10229570: MC5R (TTD)
AC-C[CYS-GLU-HIS-D-PHE-ARG-TRP-D-CYS]-PRO-PRO-LYS-ASP-NH2: MC5R (inhibitor; GuideToPharmacology)
AGOUTI-RELATED PROTEIN: MC5R (inhibitor; GuideToPharmacology); MC3R (inhibitor; GuideToPharmacology); MC4R (inhibitor; GuideToPharmacology)
IMAPRELIMAB: MCAM (antibody; GuideToPharmacology)
ABX-MA1: MCAM (inhibitor; ChEMBL)
AZD1979: MCHR1 (TTD)
PMID25522065-Compound-12: MCHR1 (TTD)
PMID25522065-Compound-20: MCHR1 (TTD)
PMID25522065-Compound-21: MCHR1 (TTD)
PMID25522065-Compound-25: MCHR1 (TTD)
PMID25522065-Compound-28: MCHR1 (TTD)
PMID25522065-Compound-30: MCHR1 (TTD)
PMID25522065-Compound-41: MCHR1 (TTD)
PMID25522065-Compound-43: MCHR1 (TTD)
PMID25522065-Compound-5: MCHR1 (TTD)
PMID25522065-Compound-51: MCHR1 (TTD)
PMID25522065-Compound-6: MCHR1 (TTD)
PMID25522065-Compound-15: MCHR1 (TTD)
PMID25522065-Compound-24: MCHR1 (TTD)
PMID25522065-Compound-3: MCHR1 (TTD)
PMID25522065-Compound-4: MCHR1 (TTD)
PMID25522065-Compound-40: MCHR1 (TTD)
PMID25522065-Compound-45: MCHR1 (TTD)
PMID25522065-Compound-9: MCHR1 (TTD)
BMS-830216: MCHR1 (TTD)
PMID25522065-Compound-10: MCHR1 (TTD)
PMID25522065-Compound-13: MCHR1 (TTD)
PMID25522065-Compound-17: MCHR1 (TTD)
PMID25522065-Compound-19: MCHR1 (TTD)
PMID25522065-Compound-22: MCHR1 (TTD)
PMID25522065-Compound-29: MCHR1 (TTD)
